MP:0000964 small dorsal root ganglion
Mus musculus, Enrichr library MGI Mammalian Phenotype 2017

Set type: genes associated with a phenotype

Genes (18):
- Pou4f1 (POU domain, class 4, transcription factor 1)
- Mycn (Mycn proto-oncogene, bHLH transcription factor)
- Ntrk2 (neurotrophic tyrosine kinase, receptor, type 2)
- Nrg1 (neuregulin 1)
- Nmnat2 (nicotinamide nucleotide adenylyltransferase 2)
- Shc2 (SHC (Src homology 2 domain containing) transforming protein 2)
- Runx3 (runt related transcription factor 3)
- Ntrk1 (neurotrophic tyrosine kinase, receptor, type 1)
- Ntrk3 (neurotrophic tyrosine kinase, receptor, type 3)
- Dst (dystonin)
- Cited2 (Cbp/p300-interacting transactivator, with Glu/Asp-rich carboxy-terminal domain, 2)
- Bdnf (brain derived neurotrophic factor)
- Fkbp8 (FK506 binding protein 8)
- Ntf3 (neurotrophin 3)
- Vcl (vinculin)
- Erbb3 (erb-b2 receptor tyrosine kinase 3)
- Zfp106 (zinc finger protein 106)
- Gdnf (glial cell line derived neurotrophic factor)
